Transcription factor: DLX3 (distal-less homeobox 3)
Species: Homo sapiens
Database: DoRothEA, low-confidence levels D and E
Confidence scale: A (highest, curated) to E (lowest, predicted from motifs or co-expression)

Confidence E, positive mode of regulation (929):
ADTRP, KCNAB1, C6orf58, AADACL2, FBXO7, PGR, RPRD1A, OR7D4, NF2, LIMA1, CNFN, NANP, PPBP, MFAP5, SERPINB7, POLR2B, TTC8, DPPA4, ANKFN1, KRT16, MYOM2, NAV2, PBOV1, SPMIP4, DAAM1,
ENG, GMIP, KCTD10, L3MBTL2, SH3BP4, CMKLR2, CELF3, CLEC12A, RRAS2, TRGC1, PRKCH, DSC3, LZTR1, NR2C1, FCRLB, ARHGEF7, MS4A14, PDPK1, CAMTA1, HOXB8, ZCWPW1, NDUFV3, ELL3, SPEF2, PCDHGB7,
TAOK1, ANKRD55, C22orf23, CHKB, EDN2, LRRC46, PDGFRA, CPM, KCTD4, KRT2, MS4A4A, HHLA2, KRT25, PANX3, DSG1, SERPINB5, CRLF3, SCLT1, NCOR2, LGALS7B, MPP2, SACK1G, LRSAM1, KCNJ8, LYRM7,
MAP2, SYT10, SMAD9, GORASP2, PCDHGC4, USP18, NAT1, RSPH9, RDH12, SIRAL2, ALOX12, HTR1F, FAABTP, PDK3, TDRKH, MS4A1, AR, GUCY2C, GRHL2, MEF2C, RGS7BP, ERG, VRK3, STK17B, IPO11,
CHIT1, TPT1, TMEM74B, GALNT6, SERPINA12, CAP2, KRT24, DNAAF9, RNF20, QPCT, SETMAR, OTULINL, PTPRR, KRT34, NEDD4L, RIMS2, SERPIND1, GPR179, BPTF, TP63, KIR2DS2, GPR22, KIR2DL1, HNF4A, C11orf96,
KRTAP11-1, PDLIM2, ZNF638, IGSF21, TRDN, ATP2C1, PI3, ENY2, BNIP2, SAMD13, RPL5, SENP2, NAALADL2, TRIM26, PTP4A1, RETSAT, N4BP2, ZNF816-ZNF321P, CDKL2, SENP6, ERG28, IVNS1ABP, DHX30, CCDC171, TSPAN13,
PLXNB1, SPOCK3, ANO3, SLC22A10, TNIP1, AKAP9, DLX5, GNS, S100PBP, BCAT2, BRWD3, GLYATL3, TMPRSS13, PTPRA, FAM50B, RABGAP1L, ARMCX1, UQCRB, FOXP2, TRIM39, GSDMA, HESX1, NUSAP1, CLINT1, OR8G1,
KIR3DL3, WHRN, ZC3H13, OR5H6, PAPSS2, CYP8B1, FOXA1, CPNE1, SLURP1, UNC5A, FAM25A, FAM186B, SPAG9, DBF4B, ABCA12, TRIM50, STIM2, THAP5, ZBED5, COX8C, CERS3, KRT39, H3-5, NCOA1, HERC5,
DEDD, DOCK8-AS1, LCE1C, ADAM20, SFN, KPRP, NFKB1, NUMB, SYDE1, SAE1, SACK1C, UCHL1, GKN2, SH3BP5, PDPR, RANBP9, NUCB2, HNRNPK, SEMA4F, COL11A2, SLC26A4, NECTIN4, C9orf152, ACER1, JMJD1C,
PPP1R36, SLC6A11, ZNF793, BRINP2, DUSP21, ASB3, LRRCC1, RASGRF1, IL10RB, CD300LG, SNX13, RBM4, PPP3CC, RASAL1, DDX11, KRTAP3-3, IL37, BEX5, CCDC174, NMU, PARVB, SPRYD4, TIAM2, TMEM59, AGPAT5,
GALNT2, ARHGEF28, MAP6D1, MPPED2, TMEM44, PRR20C, JUP, CST6, CNMD, SEZ6L2, DCDC1, MOS, NCOR1, SLC13A3, RGL1, BTBD3, CCDC88A, ABCG1, SPTSSB, TENM4, CNTNAP3B, HMOX2, ABITRAM, FN1, KIR2DS5,
SLC25A27, LPAR6, FNDC7, ATP6AP1L, RERGL, YARS2, DCTN2, TMEM191B, POU6F2, CDHR1, FAM43A, LSM4, FOSL2, VPS16, SCART1, CYP4F22, MACF1, RBM17, PCDH8, POLR3K, EFNA3, THAP4, WDR35, GABRB3, HMGN1,
MS4A5, ALOXE3, TRIM29, KLK7, DAW1, PGF, RUSC2, NCCRP1, KRT10, KRT28, POT1, PLA2G2F, RTN1, MYOZ1, IKZF4, REV1, RSPH3, SFMBT1, WNT5B, GATA4, GEMIN2, TREML1, TGIF1, TLK1, TUT7,
KRT72, LORICRIN, ARL13A, PLCE1, FAM107B, CENPI, SYT12, DMKN, APOOL, FAM169A, UNCX, PLCB4, F3, FAT3, DICER1, TMEM151B, CSAD, TMEM129, STAC2, PATJ, RBFOX1, TIPE1, CGA, SPICE1, URGCP,
SLC22A14, OGDHL, MON1B, BLK, NIPA1, CPA5, MCUB, PTPN5, ALDH3B2, RAB41, SCG2, CASP4, ONECUT1, NF1, FAT4, NDUFS2, GLB1L, SLC35A3, OXGR1, KRTDAP, CSGALNACT1, PLB1, PLAGL1, UNC5CL, PPP1R14C,
LCE2C, ZNF608, RHBDL2, DCTN4, RIOK1, CDCA2, NRGN, BABAM1, LUC7L, ZNF408, ESRRG, VCX3B, SCEL, SPMIP2, EIF3A, RPL9, HS3ST6, CLDN17, E2F5, LIMCH1, MMP14, LCE1A, ABCA10, TMIGD1, KLHDC8B,
PHLDB3, TOMM40, OR5M3, CRHBP, GBP2, KRT5, POPDC3, MTSS2, LTBP4, RNPS1, C16orf96, TGM3, CDH23, NRXN1, PROSER3, DCAF4L2, ITGA8, APOL3, TRIML2, KLK8, EMB, LEKR1, SEPTIN10, MCF2, POU2F1,
RNF216, TGM1, PLEKHS1, ANKLE2, PBRM1, SFI1, PXN, LHFPL4, VCX2, PUM2, FLG, BMP7, SPMAP2L, AMY2B, TLX3, PAK6, SLC9A8, KRT80, SUPV3L1, NIN, QTRT1, CD9, DHX32, POMGNT1, IL18R1,
EDIL3, NUCKS1, P2RY13, MOCS1, MFSD1, CLASP2, ALOX12B, VARS2, ZACN, NOL11, BCL7C, TBK1, TBC1D31, TFAP2A, TRIP12, IGSF9, LPIN2, ENSA, NRG3, ITFG2, SPACA5, TMEM205, OR5M10, IFNL1, MAPK7,
ZNF304, NUBPL, MITF, CEP41, LSM10, REN, CPLX2, MAOB, DLD, SLX4IP, XBP1, LY6G6C, SULT2B1, ADAMTS9, TMEM101, ELOVL4, PLEKHA5, C12orf42, RALGAPA1, STAMBPL1, ETV6, SERTAD1, OR51S1, DGCR6L, DNMT3B,
ZNF862, UNC93A, NEB, EIF4E3, PRPF39, FOXR1, CHD2, OCA2, AP4B1, CXCL13, BBS9, OR8G5, KRT27, MPDZ, AMIGO2, FOXE1, GMNN, SMCO3, PAXBP1, FEZ1, SORT1, INTS3, TEAD1, PI4K2A, RAB9B,
EPHX3, CHMP1B, ABCA13, ACAN, CSMD3, TNFRSF9, CDC5L, KRT1, CWH43, OVOL1, FOXN1, GLIS3, ZNF232, UBR2, IDO2, LPP, KRT14, ABLIM1, TDRD9, CLDN2, TTPAL, PLEKHG3, URGCP-MRPS24, ANK2, KLK5,
CHDH, H4C12, LGALS7, MYBBP1A, PGGT1B, ZNF750, CEP170, TRIM74, ZMYM5, MX1, MKKS, CBX4, YME1L1, DUOXA1, OR5K2, CLCN4, CADPS, BLTP1, RPS29, MMP21, HINFP, DUSP18, TMEM273, POGLUT1, CPEB1,
CHRNA9, TBCD, FAS, ZNF540, SPATA31F1, ANK3, DIO2, DPRX, BPIFC, NET1, PTPRN2, LDLRAD3, TMEM9, SEMG2, RAB38, GPR174, CDK5RAP2, ST18, COL28A1, DCTPP1, OTOP2, PLA2G4E, NPY1R, CD52, PDE4D,
HAUS8, RIPK4, ANKIB1, GPR152, AMER3, EIF4G3, CNTD1, MARCHF7, TMEM106A, KRT15, DHX57, DIABLO, ARFGAP2, KRT17, PCDH15, OR6C2, SLC26A6, TMEM191C, FYB1, RAB3B, DDHD2, U2AF2, PTK2, RHOH, WFDC5,
CCL8, CWC15, TINCR, C1S, ABHD16A, CFAP61, ANKRD54, CHD7, OR5H1, NKX3-1, PPP6R3, FBXW10B, GSTO1, INSC, FAM20A, PLN, DMD, CNTNAP2, TMEM79, NGB, KIR2DL3, TUSC3, FGFR3, RRM1, BTBD10,
PFKP, DMBX1, DAPL1, MYH7B, POF1B, HSCB, IL2, CXCR4, SNAI1, RNF138, HOOK1, KIF7, ABI2, VCX3A, ZNF571, HLA-DMB, OR52N5, RUFY3, LYNX1, HP1BP3, USP2, DOCK4, DFFA, RFX3, ZSCAN4,
LMBRD1, ZNF322, TGFBR1, CHEK2, AP1B1, SCAPER, PDE7A, KIAA0319, OR4K15, NXT2, IRF4, NUDT2, GALNTL5, PAPOLG, IFRD1, C1orf87, DCC, NTN4, DCBLD2, ATL3, ARPP19, DEPDC5, NUP214, CARMIL1, CDC50B,
GAP43, TESK2, SBNO1, SBSN, SEC16B, SUPT3H, MCTS1, SEC31B, ZDHHC5, DPH5, GJB6, SCML1, SPN, GABRG3, ZNF33B, FBXO4, SLC24A2, GZMK, PKP1, ADAMTS17, OR4N4, PRKAR1B, TAP2, SMARCE1, NIPAL4,
CCR5, GSTCD, WDR45, SCP2D1, PTPRQ, SLC44A1, SIDT1, EPHB3, RPTN, PHLDB2, BCAR3, TEK, AHCYL1, SPATA6L, BMAL2, CLPB, SOX30, SNX2, TIMM13, NUDCD1, PRDM4, ADCY7, STK33, SLC20A2, LMO7,
RBM39, RUFY1, PRP4K, OR4C6, PRKN, C10orf90, USP48, CEP152, IMPG2, GLB1L3, DNAJC6, SYNE2, EPS15L1, VSIG8, PSMD14, PRPSAP2, BAZ1A, CCL15, NOP14, SLC10A6, TBC1D32, OLFML3, CALML5, PRSS1, RALGAPB,
ZNF132, WDPCP, ENOX1, EPHA5, NRBF2, COA3, ATP6V0D2, FAM240A, LTB4R, XKRX, SPIN2B, PTPN3, EGF, SOCS6, RFTN2, RTKN, POU3F1, PRMT1, PKD1L1, TRIM36, HR, HLA-DMA, HSPB6, PSORS1C2, SAMSN1,
SCRN1, MLYCD, PHF19, SYCP2L, TTC39C, LRP8, RNF122, MED13, STK3, DCAF1, PLEKHA6, LCE1F, ZMAT4, FLG2, WFDC2, DUSP14, OR4K1, FHAD1, AMBP, PNPLA5, UBB, LY6G6D, GAS7, CCDC159, SPINT1,
EGLN1, ARHGAP6, NLRP7, AQP5, COG6, TAS2R1, HTR2B, ZNF780A, IL36RN, DEGS2, PHTF2, TNRC18, NBPF11, DUSP26, BRAF, FAM182B, MOBP, GJB3, SLC3A1, OR6K3, BCLAF1, GSDMC, PRRT3, CLDN1, DNAJC21,
SMIM35, KHDC1L, CHRDL1, PHF14, IFT74, CELSR2, FANCD2, KDM1B, JPT1, PAK3, ESYT2, CLDN3, OR5H14, STK32C, MRTFA, DHX9, ZNF816, VLDLR, ZC3H4, CASZ1, TAOK2, NEK1, HES5, HERC4, PAK4,
POU2F3, OLFM2, IRF6, SCARA5, CASP14, GARNL3, WFDC9, FGF17, MAP4K4, SLC31A2, THOC5, KCNK1, KRT23, H3C6, EGFLAM, CUL1, LNX1, MTMR10, PIWIL2, CIDEC, DZANK1, SDR9C7, TLE6, GRHL3, TEX13A,
IL22RA1, LYPD3, ANKRD28, ITGAM, RIMKLB, GTF3A, MED14, PCDHGA12, CDIN1, COL4A5, BMPR1B, NRM, IQGAP1, PGAP3, CCDC3, ZNF473, GPR171, CLIP4, CTPS1, PMEPA1, GSDME, TMEM39B, EVPL, KRT73, TAS2R3,
RAPGEF4, TRIM73, SAXO1, ZC3H7A
